Relations of Homo sapiens MIR27B in curated interaction databases, through Pathway Commons

MIR27B interacts with AGO2 (BioGRID) [PMID 33174006].